microRNA set: BACH2
Species: Homo sapiens
Database: miEAA, TransmiR Transcription factors precursor

microRNAs (47):
hsa-mir-10396a, hsa-mir-1180, hsa-mir-12136, hsa-mir-1302-5, hsa-mir-1303, hsa-mir-141, hsa-mir-142, hsa-mir-200c, hsa-mir-22, hsa-mir-3128, hsa-mir-3137, hsa-mir-3190, hsa-mir-3191, hsa-mir-3621, hsa-mir-3648-2, hsa-mir-3690-1, hsa-mir-3690-2, hsa-mir-4420, hsa-mir-4435-1, hsa-mir-4435-2, hsa-mir-4485, hsa-mir-4506, hsa-mir-4531, hsa-mir-4657, hsa-mir-4710,
hsa-mir-4726, hsa-mir-4727, hsa-mir-4729, hsa-mir-4734, hsa-mir-4766, hsa-mir-492, hsa-mir-548s, hsa-mir-553, hsa-mir-5690, hsa-mir-5700, hsa-mir-6075, hsa-mir-612, hsa-mir-636, hsa-mir-6728, hsa-mir-6738, hsa-mir-6779, hsa-mir-6787, hsa-mir-7-1, hsa-mir-7109, hsa-mir-761, hsa-mir-7850, hsa-mir-885
